GATA2 (GATA binding protein 2)
Homo sapiens, ChEA3 tissue library, cervix

Content: genes co-expressed with the factor in samples of this tissue

Co-expressed genes (300):
PRR14, ARRDC2, TSC22D4, CCDC154, RIN1, WFIKKN1, SF3A2, ZNF653, NFKBIL1, MATK, MAP1S, ABCD1, FAM222A, BGLAP, RAB40C, SETD1A, NSMF, SPACDR, ZYX, HYAL3, RARA, PDE6G, TNK1, RAVER1, MED25,
MSLNL, GNMT, SIRT6, MLST8, CDC34, METTL26, CRTC2, MAP2K7, UBALD1, PHETA1, CYBA, DDX54, RASSF7, TCF3, AXIN1, MCRIP2P1, PACSIN3, PRMT2IP, DDA1, PYCR1, SPINDOC, EIF3G, CDT1, SLC34A3, SMPD2,
RNF208, DOHH, SLC25A39, CAMSAP3, CHERP, NR1H2, SSBP4, FBRSL1, FARSA, GRIN2D, PGLS, KMT5C, NCLN, SAMD1, RNF224, BTBD2, FCHO1, BMP6, PWWP2B, REPIN1, EPOP, GRIN1, DCAF15, ID1, RNF44,
LFNG, LLNLR-304A6.2, PCSK4, MAP3K10, SLC10A3, C8orf58, PPAN, MMP23B, MSLN, RRP9, RPL18A, PTPN23, SEMA3B, TEAD4, CDC37, POLD1, ZNF598, ZNF768, NYAP1, GRB7, PPP1R35, UBQLN4, RP13-128O4.3, MGAT4B, RP4-583P15.14,
NR2F6, RHOT2, MEPCE, DUSP9, NACC1, DHX37, TNFRSF1A, CAPN15, TCAP, PNPLA2, NAA80, THOP1, CBX2, RHOF, MBD6, PLIN3, STX1A, EFNA3, LY6K, NLRX1, KCNK7, NOC4L, UBQLN4P1, RP11-977G19.10, RP11-330H6.5,
TBL3, ISOC2, CYP2W1, RP11-45M22.4, FBXL16, ACD, TIMM44, RELA, SGTA, C1QTNF12, ELK1, NPRL3, EEF2, ARID3C, RPL18, KRTAP5-1, SOX13, REXO1, ZG16B, GIT1, XAB2, CCDC86, AKAP8L, IFRD2, B4GALT2,
WDR18, HMG20B, RP11-5A19.5, MAFK, ECE2, SLC19A1, TRPM2, BRAT1, RNPEPL1, SAMD10, SERPINF2, FOXC1, CPTP, MISP, CLDN9, FKBP8, ZNF628, IRS2, SETD1B, MRPL4, CRIP1, NOL3, RP11-540D14.8, FOXF2, FAM174C,
C8G, SAP25, ADM5, GTPBP3, CBX8, TMEM161A, ZNF579, RPS2, BORCS8-MEF2B, HSD17B1P1, AMH, MRPL38, CREB3L3, AGPAT2, TMUB1, DVL1, TMEM259, FIZ1, EGFL7, TRIP6, SSTR5, PIERCE1, AUP1, RPUSD1, APRT,
KLF4, ARAF, CILP2, PRR22, SPSB3, HGS, RPP25, CTU2, ALG3, SYDE1, RP11-565P22.6, FRS3, SYVN1, BAG6, DPP7, PAQR4, IER5L, MNX1, RRP1, CACTIN, POLR2J, ADAMTSL5, ZNF358, RNF126, AGAP3,
SLC25A22, HOXC10, WIZ, SEZ6L2, PRKAR1B, GPR137, HSPBP1, GORASP1, PRSS41, AKT1S1, PITPNM1, BABAM1, SCYL1, CPNE9, ZC3H3, SCAF1, FHL3, ATXN2L, OTX1, FNDC11, SYNGR4, EMD, CC2D1A, B4GALT7, SLC25A6,
USP21, LRFN4, UNC119, FBRS, COPE, AC112497.1, ZNF282, RTL8A, TMEM115, CCNP, TJAP1, LRP5, PPP6R1, ZNF296, GYS1, RAD23A, ARL8A, PSCA, ABTB1, FOLR1, IMPDH1, ENKD1, ST6GALNAC4, RHBDL1, MAPK7,
RUSF1, GARIN5A, SMAD6, ABHD17C, POLR2E, RFX1, TCEA2, NHLRC4, DOT1L, CYSRT1, ATG4D, TIMM13, MPG, MKNK2, MEN1, ACADS, FLYWCH1, SNX8, ZBTB12, DAZAP1, CARM1, MEF2B, AKAP8, CCDC124, SIN3B
